GO term: transketolase or transaldolase activity
Species: Bos taurus
Database: Gene Ontology annotations
Description: Catalysis of the transfer of an aldehyde or ketonic group from one compound (donor) to another (acceptor).
Identifier: GO:0016744
Synonyms: transferase activity, transferring aldehyde or ketonic groups
Parent terms: is a transferase activity
Child terms with annotated genes: acetolactate synthase activity (1); transaldolase activity (1); transketolase activity (3)
Aspect: molecular function
Evidence codes: IEA electronic annotation

Genes annotated directly (1):
- TKT (transketolase): enables, IEA

Further genes annotated to more specific terms (4):
HACL2, TALDO1, TKTL1, TKTL2
